PMC3766266-1476-4598-12-70-S2.xlsx-McArdleWilzén 14 Down-Gene ID
Homo sapiens, Enrichr library Rummagene signatures

Study: PMC3766266
Set type: gene sets mined from supplementary tables of open-access papers
Resource: https://rummagene.com/

Labelled down (930):
AAAS, AAMP, AARSD1, ABCA3, ABCC10, ACACA, ACD, ACOT7, ACP1, ACTL6B, ACTR1A, ACTR3B, ACVR1B, ACVR2B, ACYP1, ADAM22, ADCY1, ADD2, ADGRA3, ADGRB2, ADGRL1, ADSL, AGBL5, AK1, AKAP1,
AKT3, ALCAM, ANKLE2, ANKRD46, AP2A2, AP3B2, APBA2, APBB1, APC, APC2, APEH, APLP1, ARAP2, ARF5, ARHGAP33, ARHGAP35, ARHGEF10L, ARID1A, ARL4C, ARVCF, ASIC1, ASNS, ASPHD1, ATAT1, ATP1A3,
ATP5F1D, ATP5MC2, ATP5MF, ATP8A1, ATP9A, ATRX, ATXN10, AUTS2, B3GAT1, B4GALT3, BAG6, BANF1, BASP1, BCL11A, BCL7A, BCOR, BEND5, BID, BIRC5, BLVRA, BMERB1, BOP1, BPHL, BPTF, BRAP,
BRD1, BRD4, BRD8, BRD9, BTBD2, BTBD8, CAB39, CACFD1, CACNA2D2, CACNA2D3, CACNB1, CACNB3, CACNG4, CAMK2B, CAMK2G, CAMSAP1, CAND1, CASC3, CASP3, CBFA2T2, CBX1, CBX5, CCDC28B, CCDC88A, CCND1,
CCNF, CCT2, CCT3, CCT6A, CCT7, CD24, CDC34, CDH2, CDK11A, CDK11B, CDK16, CDK19, CDK5, CDK5R1, CDK5R2, CELF1, CELF3, CEP170, CEP170B, CEP68, CERK, CERS6, CFAP20, CHCHD2, CHCHD2P9,
CHD3, CHD4, CHD5, CHFR, CHGA, CHGB, CHRNA3, CHST1, CHTOP, CIB2, CIRBP, CISD1, CLASP1, CLASP2, CLGN, CLIP2, CLIP3, CNOT7, CNTNAP2, COA3, COG4, COIL, COPS3, COQ8A, COX7A2,
COX7A2P2, CPSF4, CRMP1, CS, CSDC2, CSK, CSNK1E, CSRNP3, CTDNEP1, CTIF, CTNNBIP1, CTNND2, CTPS1, CUEDC2, CUL7, CUTA, CXADR, CXXC1, CXXC4, CYFIP2, CYTH1, DALRD3, DAPK1, DBH, DBN1,
DCAF7, DCHS1, DCLK1, DCUN1D2, DCX, DDC, DDX23, DDX25, DDX41, DDX49, DDX52, DEAF1, DENND2A, DENND5B, DENR, DGCR2, DGCR8, DGKD, DGUOK, DHPS, DHX30, DIABLO, DIDO1, DKC1, DLC1,
DLG5, DNAJC11, DND1, DNM1L, DOCK4, DOK4, DPF1, DPP6, DPYSL2, DPYSL3, DPYSL4, DROSHA, DTL, DTX3, DUSP12, DUSP26, DUSP8, DUT, DYNLT1, DYRK2, ECEL1, ECSIT, EDF1, EEF1A2, EEF1G,
EEF2, EFNA3, EFNA5, EFNB2, EFNB3, EHMT2, EIF1B, EIF3B, EIF3L, EIF4EBP1, ELAVL4, ELOB, ELP1, ENAH, ENOX1, EP400, EPM2AIP1, EPN2, EPS15L1, ERAL1, ERP29, EVL, EWSR1, EXOC7, EXOSC2,
EXOSC8, EYA1, EZH2, F12, FAAP100, FABP6, FAM131B, FAM163A, FAM168B, FAM184A, FAM216A, FAM222B, FAM32A, FAM89B, FANCF, FARP1, FBXO11, FBXO41, FBXO42, FBXO9, FECH, FGD1, FGF13, FKBP4, FLAD1,
FNBP1L, FOXN3, FOXO3, FRAT1, FRS3, FSCN1, FSD1, FUBP1, FUS, FUT9, FYN, FZD3, GAB2, GAB4, GABARAP, GALNT6, GAMT, GATA2, GATA3, GATD3, GCH1, GCN1, GDAP1L1, GDI1, GINS1,
GINS2, GIT1, GLOD4, GNAI1, GNAO1, GNAZ, GNB1, GNB2, GNB5, GNG3, GOT2, GPATCH8, GPR153, GPR161, GPR22, GPS1, GREB1, GRIA1, GRIA2, GRIK5, GRK6, GRM8, GSE1, GTF2IRD1, H1-10,
H2AC25, H2AZ1, H4C1, H4C11, H4C12, H4C13, H4C14, H4C15, H4C16, H4C2, H4C3, H4C4, H4C5, H4C6, H4C8, H4C9, HAND1, HDAC2, HDAC5, HDGF, HDGFL3, HDHD5, HECTD4, HERC1, HIC2,
HIP1R, HLTF, HMGA1, HMGB3, HMGN1, HMOX2, HMX1, HNRNPA0, HNRNPA1, HNRNPA1L2, HNRNPA1L3, HNRNPH1, HNRNPR, HNRNPU, HNRNPUL1, HOXC4, HOXD3, HPCAL4, HPS4, HSBP1, HSF2, HSP90AB1, HSP90AB3P, HSPBP1, HTATSF1,
ICA1, IDH2, IDH3B, IDH3G, IFT52, IGF2BP3, IGSF3, IL7, ILF2, ILF3, ILKAP, INA, ING3, ING4, INSM1, INTS1, INTS11, IP6K1, IPO9, ISL1, ISYNA1, ITGA8, ITPA, JARID2, JPT1,
JRK, JUP, KAT6B, KATNB1, KCNB1, KCNH2, KCNK3, KCNQ2, KDM1A, KDM4B, KDM5B, KHDRBS1, KIAA0408, KIAA0753, KIAA0930, KIDINS220, KIF1B, KIF22, KIF2A, KIF3A, KIF3C, KIF5C, KIFAP3, KLF7, KLHDC3,
KLHL22, KLHL23, KPTN, LETMD1, LIG1, LIN7C, LMBR1L, LMNB1, LMNB2, LMO1, LRP8, LRPPRC, LRRC40, LRRC41, LRRC49, LRRC61, LRRN2, LRRN3, LRRTM2, LSM7, LUC7L, LUC7L3, LYPLA2, MAB21L1, MAB21L2,
MACROH2A2, MAD1L1, MAD2L1, MAGED2, MAGI1, MAOA, MAP2, MAP7, MAP7D1, MAPK6, MAPK8IP2, MAPT, MARCKSL1, MARK4, MAST2, MATCAP2, MATR3, MAZ, MCF2L, MCM2, MCM4, MCM7, MCRS1, MDH2, MEAF6,
MED16, MED24, MEIS1, MEIS2, MEX3D, MFAP3, MGRN1, MICAL1, MIEF1, MKRN1, MKRN4P, MLST8, MLXIP, MMD, MMP11, MMP9, MOSPD3, MPHOSPH9, MPP3, MPPED2, MREG, MRFAP1, MRFAP1L1, MRPL12, MRPL28,
MRPS34, MSANTD3-TMEFF1, MTA1, MTF2, MTMR4, MTPAP, MTSS1, MVB12B, MXD3, MXI1, MYCBP2, MYCN, MYL6B, MYT1, MZF1, MZT2A, MZT2B, NACAD, NAGK, NALF1, NAP1L3, NARF, NARS2, NASP, NBEA,
NCAPG2, NCBP3, NCOA6, NDUFB11, NDUFS2, NELFCD, NELL2, NEO1, NFYC, NIPSNAP1, NISCH, NKAIN1, NKIRAS2, NLRP1, NOC2L, NOL4, NOP56, NOS1AP, NOVA2, NR2F6, NRCAM, NREP, NRXN2, NSD2, NSG1,
NSG2, NSUN5, NSUN5P2, NSUN6, NT5DC2, NTRK1, NUCLEOLIN, NUDT10, NUDT11, NUMA1, NUP133, NUP62, NUP88, OAZ2, OBI1, OGG1, OLA1, ORAI2, OTUB1, OXTR, PA2G4, PABPN1, PAFAH1B3, PAGR1, PAIP1,
PAK2, PAK3, PAK5, PALM, PARP1, PARP6, PASK, PATZ1, PBRM1, PBX1, PCDH17, PCDHB13, PCDHB8, PCGF2, PCIF1, PCLO, PCNX2, PCSK1N, PDCD11, PDE4DIP, PDE6D, PEX1, PFAS, PGD, PHB2,
PHF20, PHF21A, PHIP, PHOX2A, PHOX2B, PI4KA, PIP4K2B, PISD, PJA1, PKD1, PKIA, PKNOX1, PLCB4, PLCG1, PLCL1, PLCXD1, PLEKHJ1, PLXNA1, PLXNA2, PMF1, PMF1-BGLAP, PNMT, POLD2, POLR1D, POMT1,
POU2F1, POU2F2, PPM1G, PPOX, PPP2R1A, PPP2R2D, PPP2R5D, PPP4C, PPP4R3B, PQBP1, PRC1, PRCC, PRDX2, PREP, PRG2, PRIM1, PRKACB, PRKCZ, PRKRIP1, PRMT1, PRPF6, PRPF8, PRPSAP2, PRR3, PRRC2A,
PRRC2B, PSMA2, PSMC3IP, PSMD3, PSME3IP1, PTBP2, PTGES3L-AARSD1, PTMA, PTMS, PTOV1, PTPN4, PTPRF, PTPRH, PTPRN2, PXMP2, PYCR1, R3HCC1, R3HDM1, R3HDM4, RAB33A, RAB4A, RAC3, RAD17, RAE1, RALGDS,
RALGPS1, RAMP3, RANBP1, RANGAP1, RAP1GAP2, RAPGEF6, RBFOX1, RBFOX2, RBM10, RBM4B, RBP1, REEP2, REV3L, RGS12, RGS17, RGS3, RGS4, RGS5, RGS7, RHBDD3, RHOT1, RIMBP2, RIMS2, RIMS3, RMI1,
RND2, RNF144A, RNF44, RNF5, RNF8, RNFT2, RNPS1, RPL22, RPL6, RPL8, RPS21, RPS28, RRM1, RSBN1, RTN1, RTN2, RUFY3, RUNDC3A, RUNDC3B, RUNX1T1, RUSC1, RUVBL2, S100PBP, SAMD14, SARM1,
SART3, SATB1, SBF1, SCAMP5, SCAND1, SCAP, SCAPER, SCG3, SCMH1, SCN2A, SCN3A, SCN3B, SEPHS1, SETBP1, SETDB1, SEZ6L, SFPQ, SFSWAP, SFXN1, SGSM2, SH2B2, SHC2, SHROOM2, SINHCAF, SLC18A1,
SLC18A2, SLC19A1, SLC25A16, SLC27A3, SLC29A1, SLC35B1, SLC38A1, SLC4A8, SLC5A6, SLC6A2, SLCO3A1, SMARCA4, SMARCB1, SMARCC1, SMARCC2, SMARCD1, SMARCE1, SMG7, SMIM7, SMPD3, SNAP91, SND1, SNRNP200, SNRNP35, SNRNP40,
SNRPA, SNRPA1, SNRPC, SNRPF, SOBP, SORBS2, SOX11, SOX12, SOX4, SPAG9, SPECC1L, SPEG, SPEN, SPTBN2, SRGAP3, SRPK1, SRRT, SRSF1, SRSF9, SS18L1, SSBP3, SSRP1, ST7, STAC, STK25,
STMN1, STMN2, STMN4, STX1A, SUMO2, SYT17, TACC2, TAF1C, TAGLN3, TARBP2, TATDN2, TBC1D30, TBCD, TBPL1, TCAF1, TCOF1, TCP1, TDG, TERF2IP, TFAP2B, TG, TH, THOC5, THRA, TIA1,
TIMELESS, TIMM13, TIMM17B, TIMM44, TLE4, TLE5, TLN2, TMCC1, TMEFF1, TMEM11, TMEM132A, TMEM151B, TMEM160, TMEM39B, TMEM94, TMOD1, TNKS, TNPO2, TOP2B, TOP3A, TOX3, TPGS2, TPTEP2-CSNK1E, TRA2A, TRAP1,
TRIM2, TRIM24, TRIM28, TRIM33, TRO, TRRAP, TSC2, TSPOAP1, TSPYL4, TTC3, TUBB, TUBB2B, TUBB3, TUBB4B, TUBGCP2, TUBGCP4, TULP4, TUT4, UBAP2L, UBE2D2, UBE2E3, UBE3A, UBTF, UBXN2B, UCK2,
UCKL1, ULK1, UNG, UPF3A, UQCRH, UQCRHL, USP21, USP22, USP7, UTP6, VARS1, VPS16, VPS28, VPS72, WASF1, WDR37, WDR46, WDR59, WDR6, WDR77, WDR82, WIZ, WRAP53, XRCC1, XRCC5,
YBX1, YIPF3, YPEL1, YWHAQ, ZBED4, ZCCHC14, ZDHHC11, ZDHHC11B, ZFAND3, ZFHX3, ZFP64, ZFPM2, ZMIZ1, ZMIZ2, ZMYM4, ZNF212, ZNF248, ZNF282, ZNF292, ZNF3, ZNF423, ZNF428, ZNF512B, ZNF629, ZNF692,
ZNF711, ZNF768, ZNF804A, ZNHIT1, ZNHIT3
